Organism: Homo sapiens
Source: Harmonizome dataset HMDB Metabolites of Enzymes
Set type: metabolite
Association: protein-metabolite associations by manual literature curation
Measurement: association by literature curation

Genes (34):
- APOA5 (apolipoprotein A5)
- CPT2 (carnitine palmitoyltransferase 2)
- LIPG (lipase G, endothelial type)
- APOA1 (apolipoprotein A1)
- APOB (apolipoprotein B)
- CES1 (carboxylesterase 1)
- DGAT1 (diacylglycerol O-acyltransferase 1)
- CD36 (CD36 molecule (CD36 blood group))
- LIPC (lipase C, hepatic type)
- SLC27A1 (solute carrier family 27 member 1)
- PNPLA4 (patatin like domain 4, phospholipase and triacylglycerol lipase)
- LPL (lipoprotein lipase)
- APOE (apolipoprotein E)
- PNLIPRP2 (pancreatic lipase related protein 2 (gene/pseudogene))
- LIPE (lipase E, hormone sensitive type)
- APOA4 (apolipoprotein A4)
- LIPA (lipase A, lysosomal acid type)
- MOGAT3 (monoacylglycerol O-acyltransferase 3)
- CPT1B (carnitine palmitoyltransferase 1B)
- PNLIPRP1 (pancreatic lipase related protein 1)
- MGLL (monoglyceride lipase)
- CPT1A (carnitine palmitoyltransferase 1A)
- P4HB (prolyl 4-hydroxylase subunit beta)
- PNPLA3 (patatin like domain 3, 1-acylglycerol-3-phosphate O-acyltransferase)
- MOGAT2 (monoacylglycerol O-acyltransferase 2)
- APOC3 (apolipoprotein C3)
- MOGAT1 (monoacylglycerol O-acyltransferase 1)
- CETP (cholesteryl ester transfer protein)
- MTTP (microsomal triglyceride transfer protein)
- PNLIP (pancreatic lipase)
- DGAT2 (diacylglycerol O-acyltransferase 2)
- LIPF (lipase F, gastric type)
- CEL (carboxyl ester lipase)
- PLB1 (phospholipase B1)

Set: TG(18:3(9Z,12Z,15Z)/22:4(7Z,10Z,13Z,16Z)/20:4(8Z,11Z,14Z,17Z))
Link: http://www.hmdb.ca/metabolites/HMDB55297
